Cell type: Thex_456, allen brain
Species: Homo sapiens
Database: Human Reference Atlas ASCT+B tables
Located in: thalamus
Organ: allen brain
References: Siletti, Kimberly et al. 2022. "Transcriptomic diversity of cell types across the adult human brain." bioRxiv. https://doi.org/10.1101/2022.10.12.511898; https://doi.org/10.1101/2022.10.12.511898

Gene markers (4):
- BMP6 (bone morphogenetic protein 6)
- LINC02296 (long independently transcribed non-coding RNA 2296)
- ST8SIA6 (ST8 alpha-N-acetyl-neuraminide alpha-2,8-sialyltransferase 6)
- TCF7L2 (transcription factor 7 like 2)
